# NAPTALAM

Organism: Homo sapiens
Source: Probes & Drugs

Targets (5):
- DRD4 (dopamine receptor D4): biochemical pActivity 7.66
- DRD2 (dopamine receptor D2): biochemical pActivity 6.08
- DRD5 (dopamine receptor D5): biochemical pActivity 5.94
- DRD1 (dopamine receptor D1): biochemical pActivity 5.78
- DRD3 (dopamine receptor D3): biochemical pActivity 9.09
